# Melanoma, Experimental

Organism: Homo sapiens
Source: DisGeNET, all sources
Class: Neoplastic Process; Experimental Model of Disease

Score 0.3 or more (7):
- BRAF (B-Raf proto-oncogene, serine/threonine kinase)
- CALR (calreticulin)
- IFNB1 (interferon beta 1)
- PTEN (phosphatase and tensin homolog)
- PXN (paxillin)
- KDM1A (lysine demethylase 1A)
- KDM4C (lysine demethylase 4C)

Score below 0.1, mostly text-mined (18):
- TNF (tumor necrosis factor)
- VEGFA (vascular endothelial growth factor A)
- CTLA4 (cytotoxic T-lymphocyte associated protein 4)
- EPHB2 (EPH receptor B2)
- FASN (fatty acid synthase)
- FLT1 (fms related receptor tyrosine kinase 1)
- HIF1A (hypoxia inducible factor 1 subunit alpha)
- IL18 (interleukin 18)
- KDR (kinase insert domain receptor)
- MAPK1 (mitogen-activated protein kinase 1)
- PTAFR (platelet activating factor receptor)
- PLAAT4 (phospholipase A and acyltransferase 4)
- VEGFC (vascular endothelial growth factor C)
- RIGI (RNA sensor RIG-I)
- SETD2 (SET domain containing 2, histone lysine methyltransferase)
- ROBO3 (roundabout guidance receptor 3)
- MIR155 (microRNA 155)
- MIR4435-2HG (MIR4435-2 host gene)

UMLS: C0025205
